Transcription factor: TFCP2L1 (transcription factor CP2 like 1)
Species: Homo sapiens
Database: ChEA3 tissue library, all tissues
Content: genes co-expressed with the factor in samples of this tissue

Co-expressed genes (300):
ATP6V0A4, KLF5, IRF6, C1orf116, SCNN1A, SLC26A2, MYO5B, RAB25, EHF, CH507-9B2.2, FXYD3, NXPE4, SLC12A3, ATP6V1B1, CEACAM5, DSG2, DNMT3L, SLC26A3, OR10AD1, BPIFA1, TRIM29, FAM3D, HSD11B2, PERP, ELF3,
SERPINB5, DSP, ARHGEF5, PPL, CEACAM1, C6orf132, MYO1D, CDC42BPG, ATP12A, F11R, SERPINB3, CLCA4, TNS4, ESRP1, JUP, B3GNT3, MS4A12, S100A14, DLX3, PIGR, TJP3, KIAA1671, ALS2CL, DSC2, PRSS8,
TACSTD2, CTNND1, PKP3, CLDN8, DSG3, CNNM4, PTGES, ATP8B1, NXPE1, SLC12A1, RIPK4, BAIAP2L1, RBM47, ST14, LAD1, MUC20, DNAJC15, MUC4, RNPEP, AQP2, UMOD, ARHGEF34P, FUT3, KCNJ1, CLDN7,
CBLC, POF1B, CGN, SLC34A1, ATG9B, KLRG2, GJB3, SPINT1, AQP8, A4GALT, ANXA8L1, GPR15LG, MST1R, B4GALNT3, TMEM54, PLA2G4F, ZBTB7C, GJB5, RAPGEFL1, EPCAM, FNDC1, SLK, LYPD8, CDH1, SLC9A3,
IL20RB, MYH14, NLRP2, GPR87, CDH16, SCEL, FERMT1, SERINC2, ST6GALNAC1, BICDL2, CLDN4, VN1R87P, CDX2, FER1L6, CLCNKA, AQP3, LGALS4, AHCYL2, GALNT3, KLK10, RPTN, SCNN1B, CRB3, PTPN3, CDK12,
CMTM4, ZNF750, CWH43, SACK1H, NHSL3, CCL28, CDX1, KRT20, ANXA8, ESRP2, HIC2, PSORS1C2, CDH17, GPA33, PCDH1, SACK1B, ALPG, SDC1, ITPR3, PPP1R13L, TMEM238L, GPRC5A, INAVA, DHRS9, GRHL2,
EGF, PATJ, PRR15, FCGBP, WFDC2, MED1, KRT81, FTLP14, LSR, MALL, IL34, SH3D19, ATP2C2, NCCRP1, NCKAP1, TSPAN1, CDHR1, ATP10B, FHIP1A, TMEM72, DUOXA1, CLMN, CASC3, SDC4, SGPP2,
NLRP7, DSC3, PPP1R13B, CAST, MUC16, A2ML1, NIPAL1, ARHGEF16, ITPKC, CRYBG2, SHROOM3, TENT5B, FLNB, EPB41L4B, PNLIPRP3, VSIG2, SDCBP2, CA4, USP43, ZG16, KRT7, GRHL3, CRYBG1, NET1, CDS1,
IFFO2, C9orf152, MAL2, RAPH1, CAPN13, KRT15, TP63, GIPC1, ARHGEF37, SLC9A2, FGF4, FABP1, MTUS1, TEAD4, TNFRSF21, ADH1C, KLF4, FXYD4, MYO1B, CD9, CEACAM7, VGLL1, PROM2, CA7, MUC15,
COL17A1, DPPA2, ELMO3, GGT6, LARGE2, HR, CSNK1A1P1, PRR15L, SLC22A12, SPINK5, S100A16, FAM162B, SOX15, ACVR1B, SFN, CD2AP, HAVCR1, PYGB, SLC34A2, MUC7, SGMS2, SLC44A4, PTPRF, CDH3, MYBL2,
TMPRSS2, GOLGA2P7, MPZL2, ACTN4, KRT5, COBLL1, SCML2P1, LAMB3, CLDN23, EPS8L2, WDR72, PTBP3, SLC28A3, WASL, CKMT1A, TSPAN8, KRT17, SMPDL3A, NECTIN1, DLG3, STK24, CAPN5, KRT14, ROS1, SNX8,
TRIM31, CPD, ADGRF4, SIPA1L3, RNF43, ARHGEF35, CELSR1, CEP170B, KMT2D, CLDN10, CLTB, IRX4, WWC1, SERPINB13, AIF1L, TJP2, ALDH1A3, OVOL1, SH3RF2, KLK7, PTPRU, CCDC6, MUC1, CYCSP10, MICALL1
